Disease: Charcot-Marie-Tooth disease type 4K
Species: Mus musculus
Database: Alliance of Genome Resources disease annotations
Description: A Charcot-Marie-Tooth disease type 4 that has material basis in homozygous or compound heterozygous mutation in the SURF1 gene on chromosome 9q34.
Identifier: DOID:0110187
Synonyms: autosomal recessive Charcot-Marie-Tooth disease type 4K; CHARCOT-MARIE-TOOTH DISEASE, DEMYELINATING, AUTOSOMAL RECESSIVE, TYPE 4K; Charcot-Marie-Tooth disease, demyelinating, type 4K; CHARCOT-MARIE-TOOTH NEUROPATHY, DEMYELINATING, AUTOSOMAL RECESSIVE, TYPE 4K; CMT4K; SURF1-related Charcot-Marie-Tooth disease type 4
Parent terms: is a Charcot-Marie-Tooth disease type 4; is a autosomal recessive disease
Evidence codes: IEA electronic annotation

Associated genes (1):
- Surf1 (surfeit gene 1): implicated via orthology, IEA based on SURF1 (Hsa)
